# resistance to chemicals: normal (6-azauracil | guanine)

Organism: Saccharomyces cerevisiae S288C
Source: Saccharomyces Genome Database phenotype annotations

Genes whose perturbation gives this phenotype (3):
- DST1 (transcription elongation factor DST1): null, classical genetics PMID:12702877
- FKH2 (forkhead family transcription factor FKH2): null, classical genetics PMID:12702877
- SPT4 (transcription elongation factor SPT4): null, classical genetics PMID:12702877

Parent terms: is a resistance to chemicals: normal
